HP_RESPIRATORY_ARREST
Homo sapiens, MSigDB 2026.2.Hs, Human Phenotype Ontology

Respiratory arrest

Exact source: HP:0005943

Members (22):
- ACADVL (acyl-CoA dehydrogenase very long chain)
- ADGRG6 (adhesion G protein-coupled receptor G6)
- AFF3 (ALF transcription elongation factor 3)
- COL2A1 (collagen type II alpha 1 chain)
- CPT2 (carnitine palmitoyltransferase 2)
- DCTN1 (dynactin subunit 1)
- DDC (dopa decarboxylase)
- DOT1L (DOT1 like histone lysine methyltransferase)
- GET3 (guided entry of tail-anchored proteins factor 3, ATPase)
- GPX4 (glutathione peroxidase 4)
- HTRA2 (HtrA serine peptidase 2)
- KIT (KIT proto-oncogene, receptor tyrosine kinase)
- LAMP2 (lysosome associated membrane protein 2)
- MTFMT (mitochondrial methionyl-tRNA formyltransferase)
- MYL2 (myosin light chain 2)
- RFC4 (replication factor C subunit 4)
- SCO2 (synthesis of cytochrome C oxidase 2)
- SLC25A20 (solute carrier family 25 member 20)
- SLC2A10 (solute carrier family 2 member 10)
- SLC6A5 (solute carrier family 6 member 5)
- TSPYL1 (TSPY like 1)
- TXNDC15 (thioredoxin domain containing 15)
